Disease: Proteus syndrome
Species: Drosophila melanogaster
Database: Alliance of Genome Resources disease annotations
Description: A syndrome characterized by highly variable, progressive features including asymmetric and disproportionate overgrowth of body parts, connective tissue nevi, epidermal nevi, dysregulated adipose tissue, vascular malformations, dysmorphic facies with seizures or intellectual disability, and tumors that has material basis in mosaicism for a somatic activating mutation in the AKT1 gene on chromosome 14q32.3. There is significant risk of deep vein thrombosis.
Identifier: DOID:13482
Synonyms: Elephant Man Disease; partial gigantism of hands and feet, nevi, hemihypertrophy, and macrocephaly; Proteus like syndrome
Parent terms: is a bone development disease; is a syndrome; is a Congenital Limb Deformities; is a Multiple Abnormalities
Evidence codes: IEA electronic annotation

Associated genes (1):
- Akt (Akt kinase): implicated via orthology, IEA based on AKT1 (Hsa), Akt1 (Mmu)
